Organism: Mus musculus
Source: miEAA, GO Annotations indirect mature

microRNAs (33):
mmu-miR-29b-3p, mmu-miR-137-3p, mmu-miR-362-3p, mmu-miR-324-3p, mmu-miR-1934-5p, mmu-miR-3473c, mmu-miR-200b-3p, mmu-miR-204-5p, mmu-miR-195a-5p, mmu-miR-199a-5p, mmu-miR-323-3p, mmu-miR-146b-5p, mmu-miR-200a-3p, mmu-miR-21a-5p, mmu-miR-26a-5p, mmu-miR-425-5p, mmu-miR-92a-3p, mmu-miR-125b-5p, mmu-miR-138-5p, mmu-miR-22-3p, mmu-miR-340-5p, mmu-miR-217-5p, mmu-miR-466l-3p, mmu-miR-17-5p, mmu-miR-208a-5p,
mmu-miR-99a-5p, mmu-miR-29c-3p, mmu-miR-7b-5p, mmu-miR-214-3p, mmu-miR-329-3p, mmu-miR-1199-5p, mmu-miR-9-5p, mmu-miR-34a-5p

microRNA set: chromatin silencing complex (GO:0005677)
